Galago gabonensis: curated Gene Ontology annotations
Source: UniProt-GOA
Evidence codes: ISS sequence or structural similarity

mitochondrial inner membrane (cellular component, GO:0005743)
- MT-CYB (Cytochrome b): located in, ISS
